Breast_Lin09_8genes
Homo sapiens, GeneSigDB

1. Estrogen-responsive protein Efp controls cell cycle and breast tumors growth 

Tissue: Breast
Study organism: Human
Platform: affy_U133A
Source paper: PMID 19695104, AF1-11

Genes (7):
CDK6, CCNB2, SMURF1, TRIM25, SFN, TP53, ESR1
